pon1
Homo sapiens, Harmonizome dataset GeneRIF Biological Term Annotations

paraoxonase 1. The enzyme encoded by this gene is an arylesterase that mainly hydrolyzes paroxon to produce p-nitrophenol. Paroxon is an organophosphorus anticholinesterase compound that is produced in vivo by oxidation of the insecticide parathion. Polymorphisms in this gene are a risk factor in coronary artery disease. The gene is found in a cluster of three related paraoxonase genes at 7q21.3. [provided by RefSeq, Oct 2008] (NCBI Entrez Gene Database, 5444)

Set type: biological term
Association: gene-biological term associations from literature-supported statements describing functions of genes
Measurement: association by literature curation

Genes (51):
- ABCA1 (ATP binding cassette subfamily A member 1)
- ABCB1 (ATP binding cassette subfamily B member 1)
- ACE (angiotensin I converting enzyme)
- ADIPOQ (adiponectin, C1Q and collagen domain containing)
- AGER (advanced glycosylation end-product specific receptor)
- AKT1 (AKT serine/threonine kinase 1)
- APOA2 (apolipoprotein A2)
- APOA4 (apolipoprotein A4)
- APOA5 (apolipoprotein A5)
- APOB (apolipoprotein B)
- APOE (apolipoprotein E)
- CCL2 (C-C motif chemokine ligand 2)
- CES1 (carboxylesterase 1)
- CST3 (cystatin C)
- CYP17A1 (cytochrome P450 family 17 subfamily A member 1)
- CYP2A6 (cytochrome P450 family 2 subfamily A member 6)
- CYP2C19 (cytochrome P450 family 2 subfamily C member 19)
- CYP2D6 (cytochrome P450 family 2 subfamily D member 6 (gene/pseudogene))
- FTO (FTO alpha-ketoglutarate dependent dioxygenase)
- GLO1 (glyoxalase I)
- GPX1 (glutathione peroxidase 1)
- GSTM1 (glutathione S-transferase mu 1)
- GSTP1 (glutathione S-transferase pi 1)
- HPBP
- IDE (insulin degrading enzyme)
- IGF2 (insulin like growth factor 2)
- IL1A (interleukin 1 alpha)
- IL1B (interleukin 1 beta)
- ITGAL (integrin subunit alpha L)
- LEP (leptin)
- LEPR (leptin receptor)
- MIR616 (microRNA 616)
- MMP3 (matrix metallopeptidase 3)
- MPO (myeloperoxidase)
- MTHFR (methylenetetrahydrofolate reductase)
- NFKB1 (nuclear factor kappa B subunit 1)
- NOS3 (nitric oxide synthase 3)
- NQO1 (NAD(P)H quinone dehydrogenase 1)
- OGG1 (8-oxoguanine DNA glycosylase)
- PLA2G7 (phospholipase A2 group VII)
- PON1 (paraoxonase 1)
- PON2 (paraoxonase 2)
- PON3 (paraoxonase 3)
- POU2F1 (POU class 2 homeobox 1)
- PPARG (peroxisome proliferator activated receptor gamma)
- PTGER3 (prostaglandin E receptor 3)
- SAA1 (serum amyloid A1)
- SERPINA12 (serpin family A member 12)
- SERPINE1 (serpin family E member 1)
- SOD2 (superoxide dismutase 2)
- XDH (xanthine dehydrogenase)
